Organism: Homo sapiens
Source: Harmonizome dataset GeneRIF Biological Term Annotations
Set type: biological term
Association: gene-biological term associations from literature-supported statements describing functions of genes
Measurement: association by literature curation

Genes (22):
- NPPB (natriuretic peptide B)
- KCNA5 (potassium voltage-gated channel subfamily A member 5)
- DLG1 (discs large MAGUK scaffold protein 1)
- BMPR1B (bone morphogenetic protein receptor type 1B)
- PPP3CA (protein phosphatase 3 catalytic subunit alpha)
- NPPA (natriuretic peptide A)
- PPP3CB (protein phosphatase 3 catalytic subunit beta)
- ACTA2 (actin alpha 2, smooth muscle)
- KIT (KIT proto-oncogene, receptor tyrosine kinase)
- SELP (selectin P)
- HTR4 (5-hydroxytryptamine receptor 4)
- ADAM10 (ADAM metallopeptidase domain 10)
- RYR3 (ryanodine receptor 3)
- PCNA (proliferating cell nuclear antigen)
- ADAM15 (ADAM metallopeptidase domain 15)
- CAV1 (caveolin 1)
- SCN5A (sodium voltage-gated channel alpha subunit 5)
- PTPRC (protein tyrosine phosphatase receptor type C)
- FGF2 (fibroblast growth factor 2)
- FHL1 (four and a half LIM domains 1)
- KCNK3 (potassium two pore domain channel subfamily K member 3)
- MYBPC1 (myosin binding protein C1)

Set: atrium
In the heart, the atrium is an upper chamber found on both sides of the heart. The left atrium receives red, oxygenated blood from the lungs by way of the pulmonary veins. The right atrium receives dark red blood from the other parts of the body. (BRENDA Tissue and Enzyme Source Ontology, BTO_0000903)
